Organism: Homo sapiens
Source: Harmonizome dataset TargetScan Predicted Nonconserved microRNA Targets
Set type: microRNA
Association: target gene-microRNA associations predicted using nonconserved miRNA seed sequences
Measurement: association by computational motif search

Genes (328):
EXT2, ANKHD1, THBS1, TYR, C1orf105, DRC9, SLC8B1, UACA, ZNF230, NPHP4, PLEKHF2, KLB, ZNF30, CTDSP2, PIPOX, GBP5, ERMN, MIPOL1, RSBN1L, RADX, SNTN, SNRPE, FAM227A, EPAS1, ADRB2,
TNK1, RWDD4, ZPLD1, HAUS2, KCNK2, MBOAT4, CLIC5, RBMXL1, EDN3, BRWD3, PTGER3, CKS1B, DOCK8, TTC27, FANCC, DENND2B, TMOD3, DIP2A, NEUROG2, ATP2A2, DHX8, STK36, STRBP, EEF1A1, SDF2,
MAP1A, ITPRIP, MFHAS1, CNKSR2, SHPK, NUDT2, MBIP, GGACT, TECPR2, RRM2, FCRL6, DPH6, RFC3, POMGNT1, METTL17, DYRK2, PFKFB2, IQCB1, RPL41, KIAA1210, GAREM2, COA7, GCNT3, AHSA2P, HS2ST1,
ADAM18, FUNDC2, SLC28A1, TIMMDC1, KCNIP1, RPIA, PDE4DIP, HERPUD1, CFAP61, LY9, GSKIP, WT1, USB1, UTS2B, ARHGAP36, ZNF493, ACSF3, FOXA1, IDS, ADAMTS1, ZDHHC22, BLOC1S5, RTL4, ENPP7, DEF8,
FAM3D, GNAI2, GNAI1, UAP1L1, LNX2, MPP7, CYP2C8, SYT6, FASN, PGF, ATP1B4, SYNE1, AADACL3, CMYA5, NOM1, ERVFRD-1, SNX13, TMEM81, TMTC1, RHOBTB1, DLST, ACTR2, SAR1B, ENAH, EGF,
SLC25A40, KATNAL1, ATF2, IRX2, ZNF280D, ELAC2, DCAF1, ZNF33A, MRPS16, MAGEF1, CT45A5, NAIF1, ZC3H12C, PAMR1, CXCR4, LDHAL6B, BIRC5, TPRG1L, DGKE, TMEM167B, EGFR, DECR2, TSNAX, ZNF470, NLE1,
ADNP2, SMARCC2, SYN2, SH3BGRL, MYH15, FSTL3, APIP, GZMK, TRAF5, NEUROD1, IFI27L1, GK5, ZFP37, CEP20, RIMOC1, USP24, ISCA1, MSI2, ZNF106, INPP5D, THEM4, CXCL8, GPLD1, BRWD1, HMGN1,
PROS1, HYCC1, NDUFA10, SNX18, ADM2, ZSWIM5, GRHL1, ZSWIM4, TLCD5, CD3E, ASB8, TMEM233, CLCN5, TRAF1, SNX20, RHBDD1, CEP68, SNRK, IDE, WDR36, ATP2B4, CLSTN1, TRIM33, PLAC4, VRTN,
AVEN, TMCO1, DAZL, OPN3, WDR20, TSC1, SLIT1, LIG3, DNAJA3, SAMHD1, HIPK1, FKBP9, WNT4, ANKRD37, USP53, JMJD6, ANXA2R, GIT2, ACER3, ATP6V0B, CCL13, FRS2, BUB3, OGFOD3, ST8SIA1,
FZD2, SLC36A1, C8orf33, CEP43, DAZ4, ARPP21, DAZ2, DIMT1, SALL2, DAZ1, DAZ3, MROH1, PDPK1, LRP12, GNL3L, NIPA2, CARHSP1, TTF2, FEZ2, C19orf12, TFAM, TGFBR3, IL15, NCBP1, TMEM214,
SCML4, G3BP2, SERAC1, PI4K2A, TRIM24, PCDHGA11, MCCC2, MYPN, HMGXB4, FURIN, RAB11FIP2, TSPAN12, ZNF384, AGK, BBS2, PALLD, C6orf62, KCNJ13, CCDC28A, WDR5, TRIM58, EIF3J, CCDC43, LOC100506388, PCDH7,
RSL1D1, ZFAND5, ZNF491, IDNK, CLHC1, OLFM4, DPF3, C5orf47, ZNF83, PPP1R17, EEIG2, MKX, IGF2BP3, HGD, HYOU1, PTPRG, LRRC23, ABCA12, PM20D1, ATXN1L, PIK3IP1, GASK1B, INPP1, SPINK6, PCYOX1,
USP10, SLCO2B1, CLEC4D, TESMIN, CLRN1, EID1, KDM4A, IL20RA, CREG1, HSFX1, TTC23, KLHL31, LILRA2, HSFX2, CCR6, PSMA2, GIMAP8, KCNK5, COL3A1, F8, EIF3F, PBX1, NWD1, H2AZ2, PPFIBP1,
ZIC1, ARFIP2, MESD

Gene set: hsa-miR-634
microRNA 634. microRNAs (miRNAs) are short (20-24 nt) non-coding RNAs that are involved in post-transcriptional regulation of gene expression in multicellular organisms by affecting both the stability and translation of mRNAs. miRNAs are transcribed by RNA polymerase II as part of capped and polyadenylated primary transcripts (pri-miRNAs) that can be either protein-coding or non-coding. The primary transcript is cleaved by the Drosha ribonuclease III enzyme to produce an approximately 70-nt stem-loop precursor miRNA (pre-miRNA), which is further cleaved by the cytoplasmic Dicer ribonuclease to generate the mature miRNA and antisense miRNA star (miRNA*) products. The mature miRNA is incorporated into a RNA-induced silencing complex (RISC), which recognizes target mRNAs through imperfect base pairing with the miRNA and most commonly results in translational inhibition or destabilization of the target mRNA. The RefSeq represents the predicted microRNA stem-loop. [provided by RefSeq, Sep 2009] (NCBI Entrez Gene Database, 693219)
Link: http://www.targetscan.org/cgi-bin/targetscan/vert_70/targetscan.cgi?mirg=hsa-miR-634
